Gene set: HPBALL
Species: Homo sapiens
Database: Harmonizome dataset CCLE Cell Line Gene CNV Profiles
Description: Human T cell leukemia cell line; established from the peripheral blood of a 14-year-old Japanese boy with ALL and thymoma at diagnosis in 1973. (BRENDA Tissue and Enzyme Source Ontology, BTO_0001952)
Set type: cell line
Association: gene-cell line associations by copy number variation of gene across cell lines
Measurement: copy number variation by microarray

High copy number (192):
DCTPP1, CDH5, SEPTIN1, DYNC1LI2, LINC00920, MYL11, CKLF, CES4A, TBC1D10B, CES3, CES2, CDH16, CMTM2, CMTM3, ZNF768, APOOP5, MIR4518, TK2, CA7, NAE1, CDH8, ZNF48, RRAD, CMTM4, CMTM1,
CIAO2B, ITGAL, PDP2, TERB1, SEPHS2, BEAN1, CBFB, ZNF771, CKLF-CMTM1, LOC730183, FBRS, SNORA30, LOC100862671, SRCAP, ZNF629, ZNF785, ZNF764, ZNF688, ZNF689, PHKG2, RNF40, CFAP119, ZNF747, PRR14, LINC00922,
MTHFD2L, ACSM2B, MIR548W, HUNK, UMODL1, CCDC178, SETD6, GOT2, NDRG4, GINS3, SNORA46, SNORA50A, SLC38A7, PRSS54, CNOT1, CCDC102A, DOK4, COQ9, POLR2C, CCL17, CIAPIN1, CX3CL1, CCL22, ADGRG5, TNR,
GOLGA8T, KATNB1, DRC7, ADGRG3, ADGRG1, PSME3IP1, ARL2BP, RSPRY1, MYO18B, VKORC1, PRSS53, ZNF646, ZNF668, MCF2L, STX4, HILPDA, BCL7C, MIR762, FBXL19-AS1, CTF1, ORAI3, MIR4519, FBXL19, HSD3B7, STX1B,
SETD1A, PLLP, LINC00273, FAM157A, ZKSCAN2, LCMT1-AS2, AQP8, LOC554206, LCMT1, CHP2, ERN2, PLK1, DCTN5, UBFD1, NDUFAB1, PALB2, NPIPB3, LOC100190986, DEFA3, SMG1P3, SLC7A5P2, EARS2, GGA2, TUFM, MIR4721,
GTF3C1, IL21R-AS1, ARHGAP17, COG7, IL4R, USP31, CACNG3, HS3ST2, SCNN1B, RBBP6, CDH11, ERICH1, TDRP, ATXN2L, IL21R, DEFT1P, DEFT1P2, TNRC6A, SLC5A11, FLJ21408, SCNN1G, FBXO25, ZNF596, KDM8, NSMCE1,
GSG1L, TTTY22, SH2B1, LOC100289092, ATP2A1, HS3ST4, DEFA1, DEFA1B, IGSF6, METTL9, C16orf82, PRKCB, XPO6, CLN3, IL27, APOBR, NUPR1, SGF29, SULT1A2, CSMD1, SNX29P1, ADAM28, CDR2, PDZD9, UQCRC2,
AQP7P3, SBK1, MOSMO, VWA3A, EEF2K, SULT1A1, RPL23AP53, KATNIP, OTOA, MIR3680-1, MIR3680-2, RRN3P1, NOTCH1, LOC642929, POLR3E, LIN52, LINC00221

Low copy number (1080):
FBXO11 SLC8A1-AS1 EXOC6 RTP3 FRG2B MSH6 SRGAP3 DDX42 C3P1 MIR3682 SLC6A20 HEPH TCERG1L TBC1D5 SPRNP1 LRRC40 KIFAP3 RPL23AP32 GPR75 MIR558 MIR4765 ERLEC1 NLRC4 YIPF4 SPAST
SLC30A6 DPY30 CHAC2 ASB3 ACSM2A SYCE1 LOC375196 CLUHP3 AHSP YBX3P1 ZNF843 COX6A2 PYDC1 TSLIG3A LOC100271832 HNRNPLL HAPSTR1 ITGAD ITGAX GPR75-ASB3 BIRC6 SRSF7 MORN2 DHX57 ARHGEF33
GEMIN6 ATF7IP2 NUBP1 TVP23A DEXI SOS1 EIF2AK2 LOC100288911 FEZ2 CEBPZ SULT6B1 CEBPZOS TMEM178A THUMPD2 FBXW7 PSME4 MYADML PRSS1 CYP1B1 CDKL4 RMI2 PYCARD TRIM72 FUS CACNA1E
ARMC5 TGFB1I1 SLC5A2 METTL22 TMEM114 TMEM186 ITGAM MIR4748 BCKDK PRSS8 PRSS36 KAT8 EMP2 TNP2 PRM1 PRM3 PRM2 SOCS1 PRSS2 GRIA3 QPCT GPATCH11 PRKD3 TRG-AS1 LRRC7
CBY3 SPATA31J1 RUSF1 MLST8 MIR4717 MIR3677 MIR940 BRICD5 RNPS1 DNASE1L2 E4F1 ECI1 PGP SNORA64 SNHG9 SNORA10 SNORA78 RPS2 SNORD60 MIR3180-5 RAB26 MIR4516 ZNF598 MSRB1 NPW
SYNGR3 RPL3L NDUFB10 RNF151 ZNF267 LINC00536 FAHD1 MEIOB MIR3177 DNM2 TRIM25 LHCGR STON1 FOXN2 PPP1R21 NDUFAF7 CIITA SHROOM4 TEX13A HS3ST6 LINC00254 VIT CLEC16A LOC100129620 MTRNR2L6
CDC42EP3 MAPK9 TBC1D9B SCGB3A1 LTC4S MIR1229 MGAT4B MAML1 CANX CNOT6 MIR340 KRABD5 RUFY1 MIR3178 NTN3 ATP6V0C AMDHD2 TEDC2 CEMP1 TBC1D24 ABCA17P CCNF ABCA3 PDPK1 KCTD5
PMM2 MIR4634 DRD1 SFXN1 TRAF7 CASKIN1 IGFALS SPSB3 NUBP2 GFER NHERF2 NTHL1 PKD1 TBL3 NOXO1 MIR1225 HAGH JPT2 UNKL TSR3 CCDC154 GNPTG UQCC4 PIGP HNRNPH1
TEKT5 TTC27 NHP2 RMND5B GMCL2 N4BP3 TTC3 FAM153CP PROP1 CDHR2 GPRIN1 RNF44 ARL10 KIAA1191 SNCB MIR4281 HIGD2A NOP16 LOC100507387 HEATR5B STRN MSX2 RTN4 RPL26L1 LOC100268168
DUSP1 ATL2 SQSTM1 MRNIP FLT4 RNF130 ZNF454 ZNF879 ZNF354C DBN1 PFN3 F12 PRR7 FAM193B TMED9 B4GALT7 PDLIM7 DDX41 DOK3 BRIP1 GRK6 PRR7-AS1 EXOSC6 SMG1P7 LOC728819
DYNC2LI1 LINC01126 ZFP36L2 MTA3 HAAO OXER1 COX7A2L SOX8 USP7 LMF1 FBXL16 CCDC78 CIAO3 METRN HAGHL ANTKMT BAIAP3 CPEB4 C1QTNF8 SSTR5-AS1 SSTR5 PRSS27 SRRM2-AS1 TMEM247 LINC01118
ATP6V1E2 CRIPT RHOQ PIGF CALM2 MCFD2 TSC2 LINC01119 SNORA74B CREBRF NKX2-5 CLCN7 TMEM204 OR2Y1 CRPPA BOD1 LINC02898 LOC388942 NOMO3 LINC00847 HEIH MGAT1 ZFP62 FAF2 CLTB
SIMC1 LOC728730 RBFOX1 EME2 MRPS34 NME3 MIR138-2 SGTB PKDCC MAP4K3 GALM SLC34A1 AACSP1 FGFR4 AARS1 ATP6V0E1 ABCG5 KCNG3 SIX3 SIX2 LINC01121 SLC3A1 PPM1B PRR25 GNG13
ABAT NSG2 UBE2I C5orf47 WDR24 WFIKKN1 METTL26 MCRIP2 LRPPRC STPG4 PRSS21 PRSS33 SRRM2 PRSS41 FLYWCH2 ELOB ZG16B PRSS30P PRSS22 BTNL9 EIF4E1B CPLX2 FLJ16171 EPCAM MIR559
BNIP1 CRAMP1 STC2 LOC285593 MT3 MT4 BBS2 MT2A MT1L MT1M MT1E MT1A MT1DP MT1JP MT1F MT1B MT1X MT1H MT1G MT1IP HNRNPAB PHYKPL TPSB2 TPSAB1 RMDN2
LOC643201 DNAJA3 VASN HMOX2 SLC12A3 HERPUD1 SPTBN1 NEURL1B DNAJA2 ERGIC1 NETO2 GFPT2 CLK4 ZNF354A ZNF354B ZFP2 RGS14 MXD3 PRELID1 RAB24 LMAN2 LOC202181 NIFK ZNF346 RNU4ATAC
MIR4638 PREPL NQO1 NOB1 MIR1538 TNFRSF12A HCFC1R1 ZSCAN10 PAQR4 LOC100128770 MMP25 PKMYT1 BICDL2 KREMEN2 FLYWCH1 GREP1 CLDN9 CLDN6 THOC6 RHBDL1 C16orf89 SOCS5 NAGPA-AS1 NAGPA ALG1
EEF2KMT CORO7 PTX4 UIMC1 USB1 ZNF319 MMP15 CSNK2A2 CFAP20 CFAP263 TRIM41 MIR3935 AMFR NUDT21 OGFOD1 GNAO1-AS1 LOC283856 GNAO1 SEC14L5 CYP4F30P HK3 UBN1 NMRAL1 ZNF500 SMIM22
SEPTIN12 DNAAF8 THOC3 CDIP1 C16orf96 MAPK8IP3 MYLK3 VPS35 ORC6 HDIP1 LOC613037 GDPD3 MAPK3 MIR662 PHKB ROGDI VPS4A TMED6 NIP7 COG8 PDF TERF2 EFCAB9 UBTD2 SH3PXD2B
OR2V1 GRM6 ADAMTS2 ZNF213 ZNF205-AS1 ZNF205 ABCG8 TRIM52 NHLRC4 PIGQ TSPAN17 NFAT5 IL32 JMJD8 STUB1 DECR2 CPNE2 WDR90 RHOT2 TPSD1 CAPNS2 GLIS2 PAM16 CORO7-PAM16 N4BP1
CD2BP2 EDC4 NRN1L MIR140 NUP93 TFAP4 LOC100507501 SLC12A4 DPEP3 CTRL PSMB10 LCAT CFC1 NLRC5 PRR35 CORO1A ANKS3 NUDT16L1 UBALD1 MGRN1 UNC5A TLCD3B FIMP1 ALDOA ENKD1
C16orf86 YPEL3 THAP11 NUTF2 TBX6 PPP4C GPT2 SIAH1 LOC100507577 MSLN ABCC11 PLEKHH2 TRIM7 CLASP1 TIGD7 ZNF263 ZNF75A LINC00921 MIR1972-2 MIR1972-1 OR1F2P ZNF200 OR1F1 MIR548AD CYB5B
CHTF18 LPCAT2 SLC6A2 LINC00486 NFATC3 ESRP2 TELO2 KCNK12 PSKH1 TTC7A EML6 HSD11B2 AGRP ZDHHC1 SMG1P5 PLA2G15 DPEP2 C16orf54 KIF22 MAZ PRRT2 ZG16 CDIPTOSP CDIPT PAGR1
MVP SEZ6L2 ASPHD1 KCTD13 TMEM219 CBLN1 C16orf78 SPMIP8 KIAA1958 MIR5587 LINC00235 MIR3176 CAPN15 CHTF8 HAS3 ACD PARD6A GFOD2 ANKRD26P1 CENPT RIPOR1 OR2V2 SNTB2 RNA5SP411 C16orf90
OR2C1 MTRNR2L4 IFT38 ZNF174 ZSCAN32 MEFV NME4 LOC100134368 PGAP6 SRBD1 CLEC18A SLX4 IRX6 CARHSP1 NLRC3 CETP IFT140 ABCC12 QPRT CNGB1 ATP6V0D1 RASGEF1C SLC7A6 DDX28 ADCY9
SPN SHCBP1 ITFG1 UTP4 CARMIL2 LINC02167 MIR4776-2 MIR4776-1 TSNAXIP1 RANBP10 HIRIP3 LONP2 GLYR1 FSHR NAA60 ZNF597 EML4 MRPL28 CES1P2 MIR4756 RORA GRIN2A SLC7A6OS CES5A SMPD3
DUS2 SRL SLC7A5P1 RAB40C PRSS45P RAB11FIP3 TANGO6 PPL CTCF NIFK-AS1 NSD1 HBM HBA1 HBA2 HBQ1 MMP2 MSH2 PDXDC2P-NPIPB14P EPAS1 TARP WWP2 AFF2 WASHC2C AGAP4 TASP1
ZFP90 CAV3 IRX5 CRNDE IRX3 SNORD96A GTF2A1L STON1-GTF2A1L DAZL DPH3 OXNAD1 DOC2A INO80E UBE2MP1 IKZF2 CRIM1 MIR4297 CTAGE7P GLRX3 LUC7L HRH2 TIMP4 LOC283914 AKTIP CYLD
LOC643802 RAD18 KIFC3 PRMT7 DNASE1 SSUH2 LINC00960 FRG2C MIR3714 OXSM LINC00692 PLCL2 CDH3 NGLY1 MIR1324 RPUSD1 CYP1B1-AS1 EBF3 C10orf143 DDX11L10 LINC00312 TMEM132B PDIA2 ARHGDIG RPGRIP1L
NOD2 SNX20 EOMES SALL1 ADCY7 BRD7 CNEP1R1 HEATR3 TAOK2 TAMM41 MKRN2OS TSEN2 TOP2B MIR4442 VENTXP7 NR1D2 LINC00691 SUSD5 CDH1 LRRC3B SGO1-AS1 SGO1 PP2D1 OXTR SATB1
MIR378C CIMIP6 MIR885 PATL2 MIR128-2 PDCD6IP AZI2 CMC1 TOX3 LINC00919 EPM2AIP1 UBP1 MKRN2 DCLK3 TRAP1 SNORD95 GPD1L TMPPE THRB-AS1 MIR4792 FBXL2 TSPYL6 RAB5A BRK1 FANCD2OS
LOC401052 CIDECP1 EMC3 FANCD2 BRPF1 OGG1 CAMK1 TADA3 ARPC4 CPNE9 CIDEC PRRT3-AS1 CRELD1 JAGN1 PRRT3 IL17RE VHL MIR4791 RGS11 SPG11 GHRLOS GHRL LINC00852 TSPAN5 SLC22A24
CASC16 LINC02911 TENT4B TRANK1 RACK1 DYNC1LI1 CMTM6 ZNF860 CRTAP EFHB LOC339862 RPUSD3 LHFPL4 IL17RC MTMR14 FAM234A AXIN1 NKIRAS1 RPL15 SEC13 B2M CES1 NEK10 CCR4 LINC00606
MIR4272 APRG1 MIR563 HRH1 SLC6A1-AS1 CRIPTO ALS2CL PRSS50 LOC100132146 KAT2B CMTM8 LRRC2 PRSS46P MIR548G CNOT10 STT3B RFTN1 CCK FGD5-AS1 MRPS25 ARPC4-TTLL3 TTLL3 LMCD1 EIF1B SLC22A13
OXSR1 POU1F1 CHMP2B UBE2E1 MIR4795 SLC4A7 TATDN2 CAMKMT KCNH8 ADD3 SNORA6 SNORA62 RPSA ACVR2B-AS1 CSRNP1 MGMT MOBP XIRP1 CCR8 WDR48 GORASP1 GOLGA4 MIR4270 RBL2 TMIE
STAC OSBPL10-AS1 SLC25A37 METTL6 SH3BP5-AS1 COL6A4P1 CAPN7 MIR26A1 MYD88 PLCD1 VILL NR2C2 HTR1F THUMPD3-AS1 SETD5 WNT5A ANKRD28 HIGD1A RPL14 ZNF620 ZNF621 ZNF619 ACVR2B KBTBD8 NKD1
TRIM71 VGLL3 MIR3938 CYP8B1 KRABD1 TTC21A SLC25A38 COLQ ZNF423 MLH1 LRRFIP2 ZCWPW2 SS18L2 ZBTB47 NKTR ACKR2 HACL1 SLC6A1 ACTR8 SELENOK LINC00693 CREBBP XYLT1 LRTM1 EAF1
RASGRP3 CHD9 ACAA1 DLEC1 RBSN FGD5 THUMPD3 ENTPD3 SV2C CCDC13-AS1 CCDC13 KLHL40 LYZL4 LTBP1 TASOR ZNF662 ZNF654 C3orf38 DENND6A ARHGEF3-AS1 ASB14 ARF4 CX3CR1 POMGNT2 SEC22C
THADA BTD IL17RB PDHB STK10 BHLHE40 KCTD6 ACOX2 FAM107A RPP14 GRIP2 CCDC174 ESRG CACNA2D3-AS1 APPL1 SH3BP5 RPL32 SNORA7A TMEM40 SCN10A SCN11A ERC2-IT1 FAM153B EXOG ARPP21
EIF1B-AS1 PDE12 SLMAP ABHD5 LRRN1 ZNF511 TUBGCP2 SPRN CALY MIR3944 FUOM PRAP1 ECHS1 MAGI1-AS1 CNTN4-AS2 SNRK-AS1 SNRK MIR4790 XPC LSM3 PXK EDEM1 RFT1 BHLHE40-AS1 PTH1R
PRSS42P PRKCD CGGBP1 PPARG FAM194C HDAC11 DCP1A TCAIM ZNF445 THRB ZNF35 ZNF660 ZNF197 KIAA1143 ZNF501 ZNF502 ZKSCAN7 DNASE1L3 CHCHD4 ENTPD3-AS1 TRNT1 NTM FTO HHATL SYN2
ATP2B2 EXOSC7 CDCP1 CLEC3B BMS1P20 LINC01164 BNIP3 PPP2R2D GASK1A HESX1 MIR4273 LINC01168 DNAH12 ABHD6 ADAM8 CHDH TMEM158 LOC606724 SLX1A-SULT1A3 SLX1A SLX1B LOC388242 BOLA2 LOC613038 SULT1A4
SULT1A3 BOLA2B SLX1B-SULT1A4 ARL8B NRADDP CCDC12 SLC6A11 MYL3 SLC22A14 MAST4 FAM3D SCART1 MIR5688 VGLL4 CLASP2 MIR138-1 NUP210 CMTM7 MIR564 TMEM42 TGM4 KIF15 CAND2 FGD5P1 CRBN
NKX6-2 WNT7A LIMD1 LIMD1-AS1 MIR3136
